Phenotype: abnormal hematopoietic system morphology/development
Species: Mus musculus
Database: Mouse Genome Informatics, Mammalian Phenotype annotations of single-gene genotypes
Description: any structural or developmental anomaly of the blood cells or the organs associated with the development and formation of blood cells
Identifier: MP:0002396
Synonyms: abnormal blood morphology; abnormal haematopoietic system morphology/development; abnormal haemopoietic system morphology/development; abnormal hemopoietic system morphology/development
Parent terms: is a hematopoietic system phenotype
Child terms with annotated genes: abnormal spleen morphology (1526); abnormal thymus morphology (736); abnormal bone marrow cell morphology/development (687); abnormal blood cell morphology/development (1005); abnormal hematopoietic cell morphology (3865)
Further genes annotated only to more specific terms: 4627

Genes whose perturbation gives this phenotype (32):
- Abcg2 (ATP binding cassette subfamily G member 2 (Junior blood group)): Abcg2<tm1Bsor>/Abcg2<tm1Bsor> PMID:15546952
- Arhgap1 (Rho GTPase activating protein 1): Arhgap1<tm1Yizh>/Arhgap1<tm1Yizh> PMID:17227869
- Brca2 (breast cancer 2, early onset): Brca2<tm1Kamc>/Brca2<tm1Kamc> PMID:16859999
- Casp8 (caspase 8): Casp8<tm1.1Yuan>/Casp8<tm1.1Yuan> PMID:9729047
- Cdk6 (cyclin dependent kinase 6): Cdk6<tm1Bbd>/Cdk6<tm1Bbd> PMID:15315761
- Csf3r (colony stimulating factor 3 receptor): Csf3r<tm1Eur>/Csf3r<tm1Eur> PMID:9989983
- Cxcl12 (C-X-C motif chemokine ligand 12): Cxcl12<tm3.1(HBEGF/EGFP)Tng>/Cxcl12<+> PMID:20850355
- Ddias (DNA damage-induced apoptosis suppressor): Ddias<tm1Enik>/Ddias<tm1Enik> PMID:17515607
- Degs1 (delta 4-desaturase, sphingolipid 1): Degs1<Gt(OST368559)Lex>/Degs1<Gt(OST368559)Lex> PMID:17339025
- Dkc1 (dyskeratosis congenita 1, dyskerin): Dkc1<tm1.1Pjma>/Dkc1<+> PMID:18626023
- Dock2 (dedicator of cyto-kinesis 2): Dock2<tm1Tsas>/Dock2<tm1Tsas> PMID:18157938
- Fermt3 (fermitin family member 3): Fermt3<tm2.2Ref>/Fermt3<tm2.2Ref> PMID:23980064
- Flt3 (FMS-like tyrosine kinase 3): Flt3<tm1Dgg>/Flt3<tm1Dgg> PMID:17936561; Flt3<tm1Dgg>/Flt3<+> PMID:17936561
- Hprt1 (hypoxanthine phosphoribosyltransferase 1): Hprt1<tm1(CUX1)Anep>/Hprt1<+> PMID:17018605
- Il2rg (interleukin 2 receptor, gamma chain): Il2rg<tm1Cgn>/Il2rg<tm1Cgn> PMID:7831294
- Jak3 (Janus kinase 3): Jak3<X887Y>/Jak3<X887Y> PMID:16878135
- Kmt2a (lysine (K)-specific methyltransferase 2A): Kmt2a<tm2.1Mlc>/Kmt2a<tm2.1Mlc> PMID:24040009
- Kras (Kras proto-oncogene, GTPase): Kras<tm4.1Bbd>/Kras<tm4.1Bbd> PMID:25359213
- Ldb1 (LIM domain binding 1): Ldb1<tm1Lmgd>/Ldb1<tm1Lmgd> PMID:12490556
- Man2a1 (mannosidase 2, alpha 1): Man2a1<tm1Jxm>/Man2a1<tm1Jxm> PMID:9230311
- Mir451a (microRNA 451a): Mir451a<tm1.2Doca>/Mir451a<tm1.2Doca> PMID:20513743
- Nfe2l1 (nuclear factor, erythroid derived 2,-like 1): Nfe2l1<tm1Tow>/Nfe2l1<tm1Tow> PMID:9087432
- Otulin (OTU deubiquitinase with linear linkage specificity): Otulin<m3Sapc>/Otulin<m3Sapc> PMID:16354937
- Phf20 (PHD finger protein 20): Phf20<Gt(XN131)Byg>/Phf20<Gt(XN131)Byg> PMID:22072714
- Prkag1 (protein kinase, AMP-activated, gamma 1 non-catalytic subunit): Prkag1<tm1.2Mfor>/Prkag1<tm1.2Mfor> PMID:20881209
- Qki (quaking, KH domain containing RNA binding): Qki<tm1Imeg>/Qki<tm1Imeg> PMID:14706070
- Rpl27a (ribosomal protein L27A): Rpl27a<Sfa>/Rpl27a<+> PMID:21674502
- Slc19a1 (solute carrier family 19 (folate transporter), member 1): Slc19a1<tm1Gold>/Slc19a1<tm1Gold> PMID:11266438
- Snai2 (snail family zinc finger 2): Snai2<tm1Look>/Snai2<tm1Look> PMID:12398892
- Tcf3 (transcription factor 3): Tcf3<tm2Wein>/Tcf3<tm2Wein> PMID:9584174
- Tfrc (transferrin receptor): Tfrc<Rbc6>/Tfrc<+> PMID:28466468
- Tnfrsf11a (tumor necrosis factor receptor superfamily, member 11a, NFKB activator): Tnfrsf11a<del8>/Tnfrsf11a<del8> PMID:15355564
